Organism: Homo sapiens
Source: KEA3, GTEx.coexp library
Content: genes co-expressed with the kinase across GTEx samples

Co-expressed genes (300):
SLC25A27 KRIT1 LINC02614 ZNF599 STK36 ZNF132 PNISR ZNF781 GFOD3P ZNF140 P3H4 ZNF512 PCMTD2 ATM ZNF540 PCNX4 PTCHD4 GOLM2 IFT46 LRP11 HEMK2 BPTF WDR6 ZNF135 TASOR
NF1 ZNF558 NSD3 EML5 ZNF862 TPCN1 MON2 TTC8 ZNF454 ICE2 TSC1 ZNF665 ZFP14 PAN2 BBS7 MIR4453HG HEMK1 ZNF626 TBC1D5 P3H3 ZNF157 FAM86B1 PHF14 ZNF780B GABPB2
SMARCC2 SYNGAP1 TBC1D19 TBC1D8B SPIN1 EDA2R ZMYM3 SLC38A6 SRSF6 ING4 ZNF618 INVS YEATS2 XPO1 FANCL TRA2A HNRNPH3 RGS17 ATP6AP1L GRM6 DYNC2H1 ATG12 ATE1OSP KLF3-AS1 SNRNP70
IFT80 ATXN2 PHC1 ZMYM4 UNC119B GBA1LP ZNF718 ZRANB2 RAD52 SUPT7L DMTF1 ZNF790-AS1 ZNF607 MPHOSPH8 LZTR1 ZNF514 USP27X-DT LINC02449 HEATR6 DDX17 TUSC3 DTX3 ZNF594 ZNF493 SPART-AS1
GPALPP1 ANKS3 BBS1 KMT2A ZNF585B TSPAN10 NFATC4 TDRP TTC14 MELTF-AS1 INTS3 LINC00665 SPIN3 ZNF280D ZNF347 EOLA2-DT ATN1 SYNE1 CPLANE1 PABPC5 DUT ZNF133 SMARCAD1 LY6S-AS1 AHSA2P
VPS41 DFFB LINC02102 ZGLP1 ZFP62 TP53BP1 EXOC7 ZBED8 TAS2R5 TNRC6A SUPT3H USP33 FKBP10 ZNF638 ZNF32-AS1 PHF6 MORF4L2 ATF2 SOX12 ZNF37BP BET1 ZSCAN26 CLHC1 TCEAL8 RING1
GATD1 RCCD1 AASDH ZNF329 MPV17 SACM1L CGGBP1 CUL7 DROSHA TMEM263 USP51 INTU NINL HERC4 ZFP37 ZNF83 ZNF334 SPART MRNIP RTL5 ZNF793 SPIN2A ZNF559 KRABD4 SLC24A1
ZBTB4 MKRN7P ZNF214 CELF6 CHROMR LINC00205 RPE ZNF320 TIA1 PLXNB2 RBM39 RBFADN EXTL2 GLT8D1 SLC35E2B ZSCAN23 RUSF1 TCEAL9 THOC1 ZNF225 CCDC30 DCAF17 CEP290 BLTP1 TTC3
ZNF177 TRANK1 ZFP90 SRSF1 ZC3H7B TRO TRIM52 UGDH-AS1 GPRASP1 ZNF660 MAN1C1 ZNF248 ZNF182 PUS7L LCA5 NPHP3 CDK13 ZNF528 KIDINS220 ZKSCAN7 SH2B1 ZNF605 GATAD1 WDR19 MAP3K7
TRMT10B GLT8D2 POGLUT2 SEC24B-AS1 RABL2B ZNF737 RBM6 TAPT1-AS1 MBTPS1 ZNF471 GPX8 ZNF286A ARMCX2 POGZ C2CD5 RPS6KA6 PCED1A ZBTB41 RBM4B ZFP82 SGCE ABCC10 ING5 ACIN1 ZNF404
ELP1 ZNF268 WDR27 MXD4 MAP3K12 CPSF6 BBS9 MAGED2 PLXNA3 BTBD8 CCNL2 GOLGA3 PAXIP1-AS2 CRELD1 CFDP1 ZNF391 ZNF226 CAND1 CNPY4 HP1BP3 RSRP1 ZNF785 ZNF732 KLHL9 ZNF630
LUC7L STX16 ARMCX4 WDR11 ZNF260 CDRT4 GLS ZNF497 MSANTD2 MATCAP1 POLI STAT2 ZNF518A KAT2A ZNF767P VESTAR ZNF175 CUL4B ZNF37A SEMA4F CROCCP3 ZNF692 ZNF582-DT GOPC MZF1

Kinase: TBCK (TBC1 domain containing kinase)
